# Ric1-Rgp1 guanyl-nucleotide exchange factor complex

Organism: Bos taurus
Source: Gene Ontology annotations
Aspect: cellular component
Evidence codes: IBA biological aspect of ancestor; IEA electronic annotation; ISS sequence or structural similarity

A protein complex that acts as a nucleotide exchange factor for the GTPase Ypt6p, and is required for fusion of endosome-derived vesicles with the Golgi.

Genes annotated directly (2):
- RGP1 (RGP1 homolog, RAB6A GEF complex partner 1): part of, ISS; IBA
- RIC1 (RIC1 homolog, RAB6A GEF complex partner 1): part of, IEA; IBA

Identifier: GO:0034066
Parent terms: is a guanyl-nucleotide exchange factor complex; part of Golgi apparatus
